# response to odorant

Organism: Bos taurus
Source: Gene Ontology annotations
Aspect: biological process
Evidence codes: IEA electronic annotation

Any process that results in a change in state or activity of a cell or an organism (in terms of movement, secretion, enzyme production, gene expression, etc.) as a result of an odorant stimulus. An odorant is any substance capable of stimulating the sense of smell.

Genes annotated directly (3):
- SLC24A4 (solute carrier family 24 member 4): involved in, IEA
- CNGB1 (cyclic nucleotide gated channel subunit beta 1): involved in, IEA
- CFAP69 (cilia and flagella associated protein 69): involved in, IEA

Identifier: GO:1990834
Parent terms: is a response to chemical
